# interleukin-33-mediated signaling pathway

Organism: Rattus norvegicus
Source: Gene Ontology annotations
Aspect: biological process
Evidence codes: IBA biological aspect of ancestor; IEA electronic annotation; ISO sequence orthology

The series of molecular signals initiated by interleukin-33 binding to its receptor on the surface of a target cell, and ending with the regulation of a downstream cellular process, e.g. transcription.

Genes annotated directly (4):
- Il1rl1 (interleukin 1 receptor-like 1): involved in, IBA; ISO
- Il33 (interleukin 33): involved in, ISO
- Traf6 (TNF receptor associated factor 6): involved in, ISO
- Il1rap (interleukin 1 receptor accessory protein): involved in, ISO

Genes annotated directly: involved in, IEA; ISO (4):
- Irak4 (interleukin-1 receptor-associated kinase 4)
- Irak1 (interleukin-1 receptor-associated kinase 1)
- Map3k7 (mitogen activated protein kinase kinase kinase 7)
- Myd88 (MYD88, innate immune signal transduction adaptor)

Identifier: GO:0038172
Synonyms: IL-33-mediated signaling pathway; IL33 signaling pathway; interleukin-33-mediated signalling pathway
Parent terms: is a cytokine-mediated signaling pathway
